Organism: Homo sapiens
Source: Enrichr library DisGeNET
Set type: genes associated with a disease
Resource: https://www.disgenet.org

Genes (42):
FABP2, TP53, GSK3B, F2, NOTCH3, SMARCAL1, APOE, COL3A1, JAK2, KCNK10, ACVRL1, CRP, ACE, ADORA1, TGFBR3, MPL, GIP, C3, TET2, CASP9, MT2A, F5, SOD2, HTRA2, CALR,
DENND11, ILK, THPO, MIR103A1, GLA, HMOX2, SH2B3, CYP2C19, ENG, MMP1, SPP1, MMP12, NDRG2, GPX3, BAD, CYCS, SOD1

Gene list: Transient Cerebral Ischemia
